Organism: Rattus norvegicus
Source: Rat Genome Database disease ontology annotations
Evidence codes: ISO sequence orthology

Genes annotated directly (1):
- Bcl10 (BCL10, immune signaling adaptor): ISO from OMIM; ISO from ClinVar PMID:17576681

Disease: immunodeficiency 37
A combined T cell and B cell immunodeficiency characterized by hypogammaglobulinemia with profoundly reduced memory B cells and memory T cells and increased numbers of circulating naive lymphocytes that has material basis in homozygous or compound heterozygous mutation in the BCL10 gene on chromosome 1p22.3.
Identifier: DOID:0111939
Synonyms: IMD37
Parent terms: is a autosomal recessive disease; is a combined T cell and B cell immunodeficiency
